Organism: Homo sapiens
Source: Enrichr library Rummagene transcription factors
Set type: gene sets mined from supplementary tables of open-access papers
Resource: https://rummagene.com/

Genes (14):
GID4 GRM3 GLI1 GRB7 GEN1 GGH GREM1 GSTP1 GRIN2A GNAQ GNA11 GSK3B GPS2 GNAS

Set: PMC10289641-medi-102-e34034-s001.pdf-1-GATA6 GATA6
Study: PMC10289641
